cerebellar Purkinje cell layer maturation (GO:0021691)
Mus musculus, miEAA, GO Annotations indirect mature

microRNAs (2):
mmu-miR-758-3p, mmu-miR-26a-5p
